Curated Gene Ontology annotations of one organism
Evidence codes: ISS sequence or structural similarity

mitochondrial inner membrane (cellular component, GO:0005743)
- MT-CYB (Cytochrome b): located in, ISS

Organism: Marmosa regina
